Gene set: entrapment
Species: Homo sapiens
Database: Harmonizome dataset GeneRIF Biological Term Annotations
Set type: biological term
Association: gene-biological term associations from literature-supported statements describing functions of genes
Measurement: association by literature curation

Genes (7):
NHERF1, TAT, VIM, ELF2, TSC22D3, PCOLCE, AP3D1
